# GO0030219 megakaryocyte differentiation

Organism: Mus musculus
Source: miEAA, miRWalk GO mature

microRNAs (8):
mmu-miR-126a-3p, mmu-miR-126a-5p, mmu-miR-140-5p, mmu-miR-19b-3p, mmu-miR-24-3p, mmu-miR-301b-3p, mmu-miR-34a-5p, mmu-miR-93-5p
